Gene set: hbp1
Organism: Homo sapiens
Source: Harmonizome dataset GeneRIF Biological Term Annotations
Set type: biological term
Association: gene-biological term associations from literature-supported statements describing functions of genes
Measurement: association by literature curation
HMG-box transcription factor 1.  (NCBI Entrez Gene Database, 26959)

Genes (16):
WNT1 PIK3CA CTNNB1 FOXO1 TP63 MXD1 DNMT1 HBP1 NCF1C MYC MIF HRAS MIR17 RB1 MIR29A CDKN2A
